microRNA set: mir-1323
Organism: Homo sapiens
Source: miEAA, miRBase Family precursor

microRNAs (1):
hsa-mir-1323
